Transcription factor: Meis1 (Meis homeobox 1) (part 3 of 3)
Species: Mus musculus
Database: TFLink, small- and large-scale evidence

Targets, continued:
Dynlt1 Gpatch2l Clca3a1 Vav2 Cd300lf Wbp1 Tsku Rnf38 Alyref2 Zfp110 Mpc1 Rps7 Xrcc4 Slc30a1 Kdm2b Klf3 Zfp1003 Septin9 Trappc1 Nr1d2 Psmd12 Xpr1 Srsf5 Pou2f2 Pgk1
Btf3l4 Ywhaz Ell2 Ahctf1 Pctp Nthl1 Syngr1 Dus1l Rffl Kcnh2 Apeh Akr1c19 Tbc1d22a Sp2 Pik3cd Pirb Wiz Alg1 Ephb3 P4ha1 Ankrd22 Noa1 Ntn3 Klhl25 Fer1l6
Pde11a Atp2a2 Sugt1 Gnpda2 Sdhd Tmem217 Prkaca Orc1 Birc5 Gpd2 Sptan1 Spata31d1e Dcn Rcc1 Gng12 Asb6 Bcl2l2 Dcun1d3 Nrxn2 Hccs Rnf123 Cst3 Cebpb Pcdhgc3 Agl
Enkur Ap3m1 Entpd1 Rnf222 Asb15 Cox5b-ps Gfra2 Dennd2c Osbpl2 Arid1b Mterf3 Arhgdia P2ry2 Sys1 Numbl Casp8ap2 Zfp622 St14 Slc25a4 Eif2b5 Ppcs Wdr91 Tmem68 Serinc1 Chst15
Baiap2l1 Foxa2 Tbx4 Hnrnpab Slamf9 Actr3 Chtf18 Alg12 Tnfrsf8 Ap4s1 Tlr13 Bin1 H1f2 Atp6v1c2 Rnf225 Wdr70 Kctd14 Ap1g1 Rps6ka2 Amigo3 Vps13c Rbmx2 Fgfr1op2 Gpatch1 Nabp2
Nos2 Arhgef9 Rab29 Zscan2 Scube1 Iws1 Slc20a1 Dhps Sgpp1 Rnf25 Gm10644 Xkr4 Krt23 Ddias Uqcc6 Rspo4 Adarb1 Dnah17 Tanc1 Cdc25c Rplp0 Slc36a1 Sv2c Adgrg1 Plin2
Atosb Bri3 Bcan Rnf19a Srgap3 Fndc3a Pou3f3 Mkrn1 Tmed8 Mterf4 Rnf212 Zfand1 Gin1 Arl6ip4 Top3a Pex5 Tmem119 Gapdhs Ssr4 Vopp1 Nceh1 Tnfsf12 Mgl2 Chchd4 Phospho1
Depp1 Npm1 Cyp51 Prdm5 Dnaja2 Vamp8 Mcee Rgs16 Acsl1 Wdfy1 Spsb3 Prps1l1 Otud3 Iqce Isg20 Mdm2 Nlrp3 Tal2 Limch1 Ddx20 Praf2 Farsb Ddr1 Nom1 Supt3
Manf Acad11 Efl1 Mgat3 Cyp7b1 Zkscan3 Arhgap42 Usp21 Nr2f1 Osmr Fundc1 Tlcd1 Apaf1 Pla2g3 Ubap1 Cdk9 Pcdh18 Tmem185a Slc29a3 Bin3 Spata32 Klhl21 Cct7 Lactb Mfsd11
Ndufa1 Exosc5 Maco1 Ccnt1 Rps3a1 Zc3h18 Atp6v0e Mylk Prdm8 Skida1 Shb Clcn6 Mmp12 Rbm22 Sgsm2 Ttyh2 Magoh Per2 Osgep Lancl2 Cdkl5 Pheta1 Ly6g5b Tcn2 Ndufaf2
Chrna1 Lhx9 Prr14 Pdss2 Ski Ssr3 Hpgds Sowahb Adam15 Ergic2 Acad8 Bbc3 Ywhaq Ssna1 Parp8 Snx24 Cryba4 Ccdc126 Tgif1 Coa6 Dcbld1 Hrh1 Tmem79 Celf6 Trem2
Themis2 Ccser2 Polr3a Polg2 Parp6 Pan2 Npl Cdan1 Mtss2 Pgm2l1 Btg1c Ndufs4 Fbxl17 Brpf1 Ctdp1 Magi1 Hbegf Pomt1 Clasrp Soat1 Nlrc5 Glb1l2 Ehmt2 Sprr2i Oit3
Magel2 Spata3 Flad1 Slit2 Cdc14a Stxbp1 Serpini1 Peg3 Amdhd1 Fam178b Retreg1 Tomm40l Lmna Dclre1c Cln8 P2rx4 Set Srrd Srfbp1 Bola3 Lrrc24 Nifk Paqr4 Kif20a Stum
Gpd1l Ptov1 Mettl16 Ccdc134 Usp34 Stk10 Cops2 Rad51d Mpo Ramac Kctd17 Rnf130 Krit1 Ascl4 Fam151a Tm6sf2 Nherf2 Fhl2 Sh2b3 Sharpin Cacna1c Vipas39 5730522E02Rik Dusp10 Ptpa
Get4 Usp42 Slc27a4 Mgst2 Aco1 Actc1 Fbn2 Ccdc78 Gm14326 Rbm42 Wnt3 Hs3st1 Cbfa2t2 Padi4 Bach1 Znrf3 Adgrd1 Ehd2 Acnat1 Rundc3b Bbs9 Plpbp Ncstn Plk3 Rmi2
Usp9x Utp14b Xpot Zdhhc15 Esrrg Lad1 Zkscan6 Ndufaf4 Gm9978 Map2 Fignl2 Gsr Robo2 Pam Hap1 Mrps10 Cinp Tnks2 Mul1 2700049A03Rik Dnajc30 Vps52 Manba Unc5b Lonrf1
Gp9 Rbms2 Islr2 Cyb561 Rhpn2 Il1r2 Rap1gap Ncoa4 Rsrc1 Mov10 Birc2 Arid4a Gm10308 Gm17324 Tcerg1l Wwp2 Sgk1 Csf2 Atp8b4 Swsap1 Prex1 Spmip2 Gphn Kctd13 Serpinb12
Scfd1 Zcchc3 Plekhb1 Fars2 Vps72 Fbxo9 Tnfrsf18 Sp1 Cdkn2c Mrps28 Sema4d Galnt9 Tmem231 Lin37 Mettl22 Sgce Il11ra1 Arf3 Surf2 Hnrnpk Samd12 Rpgrip1 Smdt1 Sh3bp5l Vma21
Bag6 Psmd3 Donson Uck2 Il4 Osbpl8 Mymk Zfp7 Tsen54 Lat Selenom Zc3hav1 Tspyl4 Ralgapb Frg2f1 Spag6 Stk11 Rasal1 Tmem53 Apoa2 Mdk Atl2 Zhx3 Rgs3 Pcdh10
Gtf3c5 Akr1c21 Actr3b Ctbp2 Dgkd Ndufaf6 Ehd1 H2ac8 Ccdc93 Dph2 Fuom Coq4 Gm5148 Fkbp10 Lsm11 Gstm5 Rab11a Cops6 Ddhd2 Nop2 Eif4b Med14 Cbx7 Tm9sf3 Utp15
Fnbp4 Ect2l Trim30d Phactr3 Tpt1 Dmbt1 Cnnm4 Mfap3l Cox16 Sel1l Zfp638 Bpgm Rbm33 B4galt1 Gpr141 Noazfp Drg2 Tbx3 Cox18 Calr3 Ssh2 Rbsn Slc35f4 Zpr1 Atad1
Prdx3 Hdac7 Scrib Lrif1 Etfa Lgi4 Acy1 Sf3a2 Dkc1 Paqr6 Popdc2 Trub1 Prodh Crat Safb2 Gns Cer1 Fam90a1b Ltbp2 Pdcd6 Impdh2 Uchl3 Unc79 Cstf2t Hoxa7
Dysf Serpine1 Adtrp Klrb1c Rere Brix1 Rassf1 Pex10 Nek9 Cdc50a Twf1 Bmp6 Pskh1 Hspbap1 Nos1ap Ap4m1 Polb Rasal2 Kif3a Cpsf3 Zfp937 Idh3b Dcdc2a Arsk Unkl
Dhrs11 Plxnd1 Trmt10c Ubxn8 Slc75a1 Dmpk Zzef1 Ogfrl1 Sirpa Ms4a7 Mtbp Tnfrsf13b Arfgap1 Pdcd2l Nelfb Pde7b Fam13b G6pc3 Klk1b1 Pyroxd2 Tdrd7 Mlf2 Pten Araf Vcan
Rangap1 Sec23ip Col14a1 Myo15b Fcer1g Fcgr1 Scaf11 Dscc1 Cep44 Lin28a Fscn2 B4galnt1 Ssmem1 Dhx35 Txnl1 Aldh9a1 Asf1b Msmo1 Pms2 Tmem59 Gfpt1 Thsd7a Jtb Atosa Cdkn3
Flacc1 Nxpe5 Kiss1r Cox8a Lrrc8d Bsn Nr2c2 Tspan33 Tomt Sfi1 Vim Zfp598 Gatb Appl2 Hdac4 Efcab9 Ccdc42 Xntrpc Hipk1 Zbtb9 Atxn7l2 Trnau1ap Rab11fip2 3110070M22Rik Hykk
Tmem158 Gal3st4 Akap13 Mcrs1 Gm19426 Lin52 Tmigd1 Grid2 Per1 Azin1 Vps41 Rhbdd3 Klhl24 Cdk5rap3 Tank Lypla2 Gm5464 Syncrip Adh5 Tmem278 Fam167b Akr1e1 Zfp248 Nsun2 Jmy
Shc4 Osbpl9 Sipa1l3 Mcpt8 Nfix Insr Atmin Eif4h Clec4a1 Parl Bccip Ndel1 Trpv2 Septin6 Mboat7 Agpat3 Clic5 Itsn1 Acbd4 Stk3 Smc2 Airim Col15a1 Igll1 Gipr
Atl3 Hmgn5 Itpripl1 Ntmt1 Pabpc1 Whamm Vti1b Pnrc2 Zfp809 Gap43 Gatd1 Csnk2b Esco1 Tfap4 Rpl8 Nadk2 Ccdc9 Sbf1 Kdelr3 Mboat2 Tufm Ap1s1 Rnf169 Zfp945 Fnbp1
Ahnak2 Abhd5 Smtn Idh3g Zfp553 Hoxb6 Fzr1 Bptf Xxylt1 Gadd45a Ccdc97 Kcnh7 Col12a1 BC034090 4930519G04Rik Itpr1 Sugct Milr1 Fbxo21 Zfp24 Grik5 4930558K02Rik Tmem132a Cbln3 Tuba1b
Tra2b Ddx49 Spink10 Nfkbil1 Ripk4 Cripto Jak2 Mrgpre C3ar1 Il6 Ssrp1 Myo18a Ddx24 Map3k5 Acadvl Zfp658 Ntpcr Neu3 Tfpi Adcy10 Cept1 Kdm4c Trgv6 Dtwd1 Ldah
Tafa2 Cenpw Irf2bp2 Prodh2 Fbxw11 Cltc Arf4 Erfe Dock3 Tia1 Inpp5b Tgm1 Nfatc3 Rasgrf2 Kmt5b Nsmce1 Ca8 Atp6v0a1 Pdp1 Cldn12 Ift27 Rin3 Mc3r Pdcl3 Vps29
Coro2a Anapc4 Aftph Ttc33 Unc13a Nt5c Sema6b Dhcr7 Tsc2 Pgs1 Cs Pstpip2 Prkcb Dzip3 Pold3 Tmem72 Ksr2 Tle4 Gtf2h1 Arf1 Ctsz Gramd2b Mymx Lrrc75b Ca5a
Hnrnpm Adat1 Scrn2 Herc2 Hoxd4 Dennd10 Rnf220 Tmem217b Osgin2 Zfp383 Clu Hoxc4 Nbr1 Tmem64 Tctn1 Epn3 Btbd17 Rpain Cacnb3 Rev3l Ifngr2 Wdr37 Grcc10 Tnip2 Plat
Phf21a Cpt2 Acsbg2 4930544D05Rik Lrrc20 Idh2 Zswim4 Cd300ld Cmah Zfc3h1 Pcsk7 Nkx3-1 Pacrg Kbtbd7 L2hgdh Cnppd1 Wif1 Amph Chga Pex3 Sdcbp Zfp345 Wdfy4 Micos10 Nr4a1
Scyl2 Trak2 Icosl Hspbp1 Gcnt2 Skap2 Klhdc9 Rpp40 Utp3 Anks6 Capza2 Lpcat2 Inpp4b Tmem9b Ints14 Dcp2 Cdkn2d Gm42957 Tmem168 Clp1 Vstm2l Zfp384 Ppp3cc Wrnip1 Usp1
Atg16l1 Ezh2 Pdlim7 Spata24 Cd14 Cdhr1 Sipa1l1 Mrc2 Calml4 Repin1 Reck Mtnd6 Dpy19l4 Pcdh12 Gosr1 Pla2g2c Otud1 Emc9 Selenon D2hgdh Fmn1 Pspc1 Slc35b4 Speg Cyb561d2
Apoo Snrpf Zfp397 Selenbp2 Uck1 Parp3 Nudt16l1 Itga8 Fdx1 Pex1 Sh3pxd2b Rpl27a Mybbp1a Hif1a Plvap Zfp174 Cage1 Tle5 Tfr2 Myl2 Eprs1 Prdm9 Tmem176a Sema4c Zfp12
Nat8f1 Ebna1bp2 Yeats2 Nlrp12 Nanos1 Jade2 Mmp14 Eif3c Armc7 Dcaf12 Crybg3 Coq8b Tspan31 Peli3 H1f4 Qrfpr Atp1a3 Shisa4 Dpy19l3 Scamp4 Prr23a2 E2f2 Alox5 Ciao1 Ppfibp1
Ttc13 Tle3 Ankrd27 Pet100 Ptdss2 Rsbn1l Dpp8 Gfm1 Rnf32 Gm21992 Ebi3 Osgepl1 Arhgap32 Nfkbid Kifc2 Mybpc1 Rmdn3 Prima1 Rnft2 Ubb Amdhd2 Dpy30 Slc2a10 Aicda 1700064H15Rik
Cep128 Tpst1 Ngdn Myl6 Etaa1 Hyls1 Lcorl Slc35g2 Hs6st1 Pelo Lama5 Sncb Fads2 Mfap1a Fcsk Muc1 Glipr1 Ndufb10 Adig Bcl2a1d Cript Ndufb2 Xpa Tmed1 Zfp473
Bod1 Zic3 Marco Zfand2a Ppp1r16b Fbxw2 Camkmt Pus7l Idi1 Dpysl3 Cd59a Actr8 Trmu Pnliprp2 Gabpb2 Fkbp2 Mettl14 Narf Gm20521 Thrb Erlin2 Pigc Adamts7 Mon2 Ap1m1
Cdkal1 Ago1 Nf2 Engase Ecm1 Prokr2 Cbln1 Fads3 Armc6 Afg2a Daxx Ddit4 Usp32 Myl12a Plekhj1 Siglec5 Trav13d-4 Higd1b Atp5f1d Mafk Rest Ufm1 Eef1a1 Mrpl39 Grin2b
Btf3 Tmem35b H2bc9 Dhrs7b Tmem87a Meis1 Hrct1 Pla2g12b Dpm1 Atp6ap1 Crtc1 Trim14 Lig1 Cggbp1 Ttll5 Pax3 Dpf1 Fos Max Nlrp1b Cpeb4 Trp53rka Asb13 Snx12 Sqle
Rabggtb Kcnk6 Man2b2 Mgst1 Mrps34 Clec2i Zbtb45 Ganab Porcn Acer3 Myo7a Olfml3 Rae1 Dusp5 Il4ra Pgm5 Zfp568 Tuba8 Iqcc Irak4 Cdc42ep1 Sf3b1 Atad5 Tcf12 Kif1a
Selenop Egfem1 Rnaseh2c Morc3 Eng Mypop Slc3a2 Aldh7a1 Ptdss1 Pi4k2b Tacc3 Itgb1bp1 Kcnk15 Mapk8ip2 Kifc5b Tmcc3 Rpl3 Slc25a30 Lamtor1 Grhl3 Rabl6 Gpr27 Mrps16 Mapkapk2 4933406P04Rik
Ppp2r1b Zfp182 Bbs4 Bcl2l13 Tmem116 Dpm2 Coq5 Naxd Col27a1 Bclaf1 Tspan11 Rrp8 Fam117a Nemp2 Zfp142 Armc3 Tomm22 Zfp646 Atp1b3 Prkcsh Clec4a2 Nkain2 Cdv3 Adipor2 Trit1
Mtcl2 Stk11ip Kbtbd6 Nat9 Helz Gm5475 Ro60 2510039O18Rik Stat3 Nectin2 Ssh3 Inip Sh3bgrl Dolpp1 Myd88 Pole4 Zmynd11 Haus2 Mrpl40 Abhd16a Hpn Rell1 Med28 Coq10a Prox1
Fchsd1 Smyd4 Nfrkb Stil Nefl Zcchc10 Selenof Jak3 Zer1 Plcb4 Acan Lyst Slc1a1 Zfp746 Rev1 Hacd1 Slc25a36 Rnf103 Cmtm7 Tpst2 Tpbg Tex26 Stip1 Rnf13 Myo19
Parvg Trav12-1 Pdlim2 Slc35e1 Ap2s1 Gm10295 Insm1 Chchd5 Carnmt1 Dgcr8 Oser1 Slc18a1 Tmsb4x Ctps1 Actn3 Iqsec1 Sh2d3c Clcn3 Glrx3 Larp4b Lss Ss18l1 Akt1 Zfp788 Onecut2
Clec4d Tnfaip2 Fdx2 Rxfp4 Trim67 Zmym6 Hmgcl Dmxl1 St3gal6 P3h2 Pcgf3 Cdc123 Nedd1 Nub1 Ccdc28a Zfp941 Hilpda Sart1 Zfp213 Abcb9 Tnpo1 Hgs Wdr33 Ubtd1 Gm43720
Dtl Sack1h Ddx17 Lmo3 Rps6kc1 Gm10032 Or10ak13 Boll Pkp4 Cdcp2 Ring1 Tmc7 Ypel4 Ncoa5 Slc29a1 Pbrm1 Dner Procr Ankrd42 Eif3d Lrrc28 Ror1 Lgr5 Ptpn4 Ercc6l2
Tac4 Gpr15lg Sesn3 Tcf21 Gm10715 Rnf227 Sult2b1 Srsf9 Tmed4 Fis1 Wfdc21 Uba1 Ylpm1 Ormdl3 Mlxipl Olig1 Thoc7 Commd10 Fancd2 Gm20695 Mrps24 Eef2k Stab1 Prickle4 Dtymk
Trabd Numb Vcpkmt Zfp707 Erln Pde4c Prkx Gdf11 Ank1 Abce1 Pde4dip Mtmr3 Has2 Chst11 Zfp335 Anxa2 Amot Mettl4 Mesd Dbpht2 Fam151b Thg1l AW554918 Adprm Alpl
Tox4 Fam227a Phldb1 Ric8a Ggt7 Plekhg3 Abca13 Scoc Tbxas1 C730034F03Rik Efemp1 Fuca2 Skor2 Nphp4 Cad Ggcx Exph5 Emc2 Synpr Fbxl12 Mrpl3 Zfp456 H3-3a Itga10 Rsph3a
Slc5a6 Rora Slc35e3 Inafm2 Nkain3 Ipo4 Creg2 Krt32 Mid1ip1 Flrt2 Romo1 Rabif Tln1 E2f5 Slc6a4 Gpr160 Ccdc66 Lrrcc1 Cdkl4 Syk Letm1 Bin2 Abi3 Pno1 Pcm1
Mroh8 H6pd Reep3 M6pr Uba6 Luc7l Krt86 Rarres2 Ttc39a Ufc1 Zfp407 Armh3 Ptgs2 Dnaja1 Ccndbp1 Gpn3 Plcd3 Gpld1 Ltbp1 Sf3a1 Grxcr1 Casz1 Lpar2 BC030500 Mettl3
Bcas1 Kmt5c Ccdc71l Prr36 Tpcn1 Nufip2 Las1l Fanca Stx12 Rab34 Irf4 Cnrip1 Pold2 Pate11 Frmd4a Ddx51 Atg9b Whrn Slc25a35 Chuk Thap1 Clec4e Tcof1 Ghdc Xab2
BC024978 Haus5 Fam131a Tmem164 Fgf21 Taldo1 Eif5b Tex9 Nr3c2 Smarcad1 Nabp1 Arpc4 Gm20458 Cplane2 Sec11c Pianp Cnot12 Smarcd1 Dmxl2 Kctd19 Klhdc4 Rasgrp4 Zkscan17 Sbsn Ptges
Kxd1 Plcb1 Mia3 Slc33a1 Ankrd53 Adamts10 Arl11 Sptb Lyrm2 Wrn Map3k7cl Tada3 Nop58 Gnl1 Ndufaf3 Rbm5 St7l Ergic1 Tspyl1 Nhsl2 Ppp2r5e Fbl Ntng1 Ptp4a1 Psd
Aldh3a2 H2bc7 Serf1 Ano8 Nbn Ndrg2 Ngp Tomm70a Nolc1 Epb41l4a Sntb2 Usp38 Denr Cdc42se1 Haus6 Morc2a Gusb Capn2 Chrm1 Ruvbl2 Lctl Tmem167 Tmem65 Asb14 Nutf2
Med20 Inafm1 Cnpy1 Aff4 Snx19 Dgat1 Tysnd1 B9d1 Fubp3 Eloc Dab1 Phf6 Dnajb12 Mau2 Fam78a Asap1 Rnf138 Fah Ap3d1 Ifrd1 Proca1 Gm3604 Ifna9 Mgat4a Cmc4
Cnnm3 Itgb3 Brip1 Dennd4a Apela Ccdc77 P3h3 Rpap3 Dynlrb1 Tmem60 Cdk5rap2 Cfc1 Ulk4 Cep20 Prss23 Carm1 H2bc1 Wfdc3 Cntd1 Tpp2 Nudt21 Kcnh6 Lca5 Fam149b Dctn6
Zfp868 Dad1 Mllt11 Zfp867 Unc5c Mrpl50 Usf3 Casp9 Per3 Arhgef10 L1td1 Upp2 Tpcn2 Recql5 Vps37a Shf Hebp2 Lipe Bnip1 Ankrd39 Xpc Smarcal1 Shisa7 Col9a2 Eef1b2
Cast Uvrag Hsd17b14 Il18rap Dmwd Vps26b Tmem106b Ccdc32 Tsen2 Cttn Xpnpep2 Rab27a Heatr1 Dph3 Gm10447 Cadm1 Clpp Rpl21 Hsd3b7 Cntrl Ccz1 Rc3h1 Ado Rhbdl1 Prrt4
Kmt5a Arrdc4 Srsf3 Srsf7 Trp53bp1 Psd4 Ndufa3 Irag1 Zdhhc13 Ttll1 Itm2b Rxrb Ggnbp2 Med27 Slc25a27 Clba1 Aptx Zranb3 Cmip Usp8 Cdca2 Zfp287 Fam53a Pir Nek3
Klhl36 Ccdc43 Gbp9 Polr1b Vcf1 Lbh Gnat2 C2cd2l Zc4h2 Afg3l2 Tmtc4 Grb10 Naa38 Ociad1 Pdcd4 Senp3 Sf3b3 Anapc11 Mia2 Rragb Hnrnpll Trim16 Csnk1a1 Zfp874b Angptl1
Rdh5 Kirrel1 Zbtb37 Hist1h2ap Trp53inp1 Fkbp8 Ankdd1b Usp10 Haus3 Rragc C1ql2 Slc26a2 Bag2 Gpc3 Pdxdc1 Onecut3 Golga2 Zfp346 Clspn Kat2a Crygd Copb1 Lrrc3c Dtd2 Ctla2a
Ptafr Fignl1 Ctdnep1 Zfhx2 Gcnt4 Ptpn2 Irak2 Usp43 Gm21738 Dapk2 Spindoc Tmem50a Baz2b Akt1s1 Gpr137 Rsbn1 Sirpd Tmem71 Fbxo33 Marchf3 G3bp1 Prdx1 Xpnpep3 Poglut2 Iffo2
Prkce Ankk1 Aacs E4f1 Gpr85 Accs Rapgefl1 Selplg Azin2 Ambra1 Eif2ak2 Cd68 Calm3 Selenok Arrdc3 Baiap2 Bckdhb Fads6 Mrpl19 Zfp791 Sec14l2 Oxld1 Prcd Rtn3 Cep164
Recql4 Hspb9 Zup1 Ovol1 Lrrc36 Unc13d Nf1 Foxf2 Krt15 Mob4 Gsn Mrps26 Stk4 Creb1 Rab13 Prpf4b Myrip Ptgs1 Dhx58 Nt5c3b Mrrf Serpine2 Sigmar1 Slc25a12 Mvb12a
Trappc9 Smim35 Psmc3 Timp2 Chd7 Arhgap35 Cyp2u1 Prpf4 Rnf215 Dyrk1b Tsnaxip1 Cygb Nlgn3 Mtmr11 Tmem214 Zdhhc1 Lrrc74b Pi4k2a Natd1 Sft2d1 Susd3 Lrrfip1 Mycn Slirp Fam3c
Clec2d Gpr37 Junb Nsmf Ubl5 Ube2q2 Misfa Lsp1 H3c2 Cdk16 Wdr26 Tspan5 Shc1 Fcgr3 Nudt6 Nemp1 Dennd11 Atf5 Ajm1 Stk38 Zfp507 Gpr176 Wdr62 Gar1 Ca2
Ramp1 Atp6v0d1 Mto1 Me2 Nadk Gm10549 Herc3 Arl3 Ephx2 Smcr8 Ccr1 Olfm3 Fbxo43 Mrps18a Erp44 Slc25a46 Llgl2 St7 Glis1 Frzb Golm2 Fam222b Pogk Tomm7 Camk1
Mettl5 Plcb3 Mob3c Dnajc10 Rnf167 Tnpo3 Dcbld2 Washc2 Phospho2 Gm5111 Ift140 Smyd2 Ifi44l Nfatc2 Bcorl1 Trim24 Aldh8a1 Tbc1d10b Apmap Sephs2 Baiap3 Prrg2 C1galt1 Atp9a Ppp1r8
Kif24 Pdcd2 Fastkd2 Cnst Ercc6l Ugt8a Oasl1 Sertad4 Tspyl2 Gba2 Lgals1 Rpn2 Gpatch4 Map3k11 Cdt1 Fyb1 Aig1 Gtf2h4 Wnt9b Erich5 Tex15 Nfe2l2 Eef2 Gps2 Rrp15
Rpl37 Acss3 Ube2i Arglu1 Nipa2 Rad50 Eml1 Kcnk9 Nckap1l Inpp1 Ube2r2 Ttyh1 Atp8b5 Zbtb32 Slc49a3 Trpv1 Uqcrfs1 Ntan1 Zzz3 Coprs Shisa5 Zfyve1 Pcbp1 Neurl1a Rrs1
Ppp1r3b Cenpc1 Smg6 Sacm1l Brat1 Stx18 Lrba Tmem80 Dusp8 Mmadhc Homer2 Immp1l Aga Hspd1 Aatk Dync1i2 Asic4 Txnip Cmtr2 Rwdd1 Sat1 Usp19 Trib1 Slc11a1 Pamr1
Nr1h3 Wnt5a Ddx23 Zfp617 Slc39a8 Ammecr1l Tjp2 Dlk2 Serpinb8 Gosr2 Far1 Vat1l Rpl31 Ldha Sh3kbp1 Zfp268 Tatdn1 Gipc2 Rbl2 Catsper2 Pnpo Furin Katnal2 Wdr25 Tbl2
Sfrp4 Map7d1 Prkab1 Tbc1d10a Ruvbl1 St13 Zfp429 Alpk1 Nme2 Mutyh Ulk3 Cyp4f13 Fbxl15 Bmp1 Sap30bp Slc4a1ap Tagap Nol8 Agpat5 Mppe1 Fgfrl1 Erg Gpbp1l1 Galnt4 Tada2a
Spink4 Trf Ankrd10 Zfp354a Alox5ap Gimap6 Sash1 P4hb Acrbp Ift80 Vwa5b1 Haus8 Shank3 Aqp9 Fgf5 Lrp2 Pah Prune1 Tspo2 Cstad Urgcp Faim Hk2 Mrps18c Exoc1
Reep6 Rpl18a Dnajc13 Dnajb2 Etnppl Abca3 Zfp146 Ncan Asxl2 Steap3 Nmnat2 Klra5 Hnrnpd Lbx1 Or4a47 Spsb1 Bpifb3 Tmem179b Spg11 F13a1 Mbd3 Adgrv1 Tmco6 Vipr1 Ppp2r5c
Srxn1 Gtpbp3 Oip5 Tgtp1 Fntb Ankrd37 Snrnp70 Ccne1 Papss1 Mab21l3 Gripap1 Ush2a Fbln2 H2-D1 Maged2 Pik3c2b Anxa11 Dhx40 Mcur1 Daam1 Rps27 Csgalnact2 Fhod3 Gga1 Otogl
Prss52 Zfand3 Armcx4 Nol6 Edem1 Sec24c Mcm2 Rnf40 Ccnc Itgb5 Cdpf1 Fam174a Fbxo38 Ecsit Slco1a4 Ly6f H13 Psmc4 H2bc21 Vhl Grap Dnah10 Txndc9 Dcaf1 Klhl42
Rint1 Artn Armc1 U2af1 Stard8 Sfr1 Elovl4 Hibch Dram1 Lztr1 Cbarp Zdhhc5 Ap3s2 A130057D12Rik Nphp3 Il1r1 Zfp518a Mrps27 Acin1 Or6f2 Myoz2 Tor3a Ica1 Ptprn Slc25a53
Ccdc61 Flt1 Cd99l2 Pex16 Umad1 Caprin1 Rgs7 Cops5 Rtn4ip1 Hsph1 Rapgef1 Snca Pcnx3 Glra3 Fbxl3 Dcph1 Ovca2 Mrpl1 Sh3glb1 Vamp5 Msl2 Zfp513 Dr1 Gm17581 Fam220a
Gbgt1 Setx Naa40 Fundc2 Pnck Cacng3 Tigd5 Zfp825 Gps1 Ccdc25 Slc68a2 Kdm7a Sltm Ccnt2 Trpm3 Eif2b1 Inf2 Bdkrb2 Tepsin Tspan3 Ugt1a6a Pnrc1 Mpnd Gm26920 Ccs
St6galnac2 Tmem69 Ttc29 Dnajc9 Cep85 Sult4a1 Cdipt Fdps Polr1f Ephx4 Fam91a1 Taf5l Nkrf Dync1h1 Cyrib Tmt1a Ttll8 Pigh Pimreg Ptpn9 Coro6 Lsm4 Tmem222 Elovl3 Tfdp1
Med9 Msrb3 Vip Alg14 Cfap54 Ak5 Rex1bd Aurka Nav2 Wfdc17 Zfp639 Ccl4 BC051019 Tax1bp1 Xrcc2 Optn Sorbs1 Usp25 Sgta Ferry3 E130208F15Rik Fen1 Cops8 Svil Ncf2
Sgms1 Tipin Zfp101 Lins1 Zfyve16 Smtnl2 Nfam1 Gba1 Cux2 Mapk1ip1 Vat1 Tab2 Noct Arhgef11 Hagh Cnot6 Vamp4 Slitrk4 Afdn Ube2t Slc30a2 Txndc12 Rab40b Fam8a1 Ticrr
Commd5 Hsd17b8 Pcdh1 Bicdl1 Galt Pink1 Slc23a2 Gbx2 Gopc Otof Usp40 Aaas Exoc4 5730596B20Rik Zhx2 Pde3a Phf5a C5ar1 Poln Zfp866 Bcl7b Acsm3 Gm17606 Plekhg1 Jkamp
Zfp282 Atp6v0b Ltb4r1 Pofut2 Arsa Ca3 Ccnk Tlcd2 Cln6 Shcbp1l Tent5c Napb Lrr1 Rrp1b Rsad1 Irak3 Med6 Dgkz Foxp2 Kcnk2 Brsk2 Golga4 Ehd4 Hsdl1 Zbed3
Tmem268 Lrp4 Klc4 Kcnab3 Edn1 Rnf126 Mt4 Cpsf6 Ccnl1 Strada Stard10 Ero1a Hmga1 Gdf3 Arl4a Kazald1 Gigyf2 Actg1 Atp2b1 Slc25a25 Cox10 Taok1 Paxx Marchf7 Spsb2
Dhcr24 Wdr3 Cdca5 Gstz1 Csde1 Rem2 Ulk2 Pjvk Mrpl22 Tssk6 Zdhhc4 Farp2 Fhip1b Dmap1 Tbc1d8b U2af1l4 Rab11fip5 Gm5141 Cpt1a Nrxn3 Sdr42e1 Ndufb9 Adpgk Zfp954 Pou2f1
Tmco1 Hsd17b2 Smim22 Qtgal Emc8 Hoxb4 Kctd20 Prorp Asic3 Ablim2 Card9 Zfp563 Ltv1 Clpb Pard3 Zic1 Dnm2 Unc13b Zc3h8 Evx2 Dzank1 Ubxn6 Hdac10 A730071L15Rik Ttc14
Nrbp1 Rnf14 Clk3 Gdap1l1 Evl Slc24a3 Pcid2 Naxe Mindy2 Nicol1 Dnajc6 Rcbtb1 Letmd1 Ppfia3 Kif3c Eed Cfap58 Zfp790 Dap Pdrg1 Gm3625 Rcan3 Tcea3 Cachd1 Inka1
Snta1 Ccdc50 Lck Fhdc1 Ccny Cfap53 Tpd52l2 Slc29a4 Smu1 Nbas Gjb4 Gimap7 Cartpt B3galt4 Twnk H1f1 Arhgef19 Mprip Bend6 Kitl Sec31a Zfp882 Serpinb10 Smim12 Zfp729a
Fbxo27 Prdm14 Nrip3 Erbin Crebrf Elp4 Vps53 Atp23 Psip1 Hcfc1 Ccl24 Gatad2b Adgrb1 Rad54l Grm7 Aspa Sdr16c6 Abcd3 Tecpr2 Eif3j1 Hyal2 Rad51b Cyth4 Ccdc18 Gad1
Oat Chn2 Cipc Ppp1r3e Elmod2 Spef2 Eif2ak1 Gbp4 Fkbp1b Nsd2 Postn Apoc1 Man2b1 Astl Bicd2 Rbm48 Kctd12 Cdk11b Hmgcr Etfb Abhd3 Ift122 Gm9949 Plscr3 Tomm40
Mogat1 Slc25a40 Marchf4 Pip5k1a Dvl2 Dcun1d1 Melk Cacna2d4 Socs6 Plekhg5 Ostf1 Cox7a2 Agfg1 Slc38a1 Dusp19 Dnmt3l Gm49486 Mtmr7 Gm11149 Atf6 Tm2d1 Bcl2l12 Hsp90b1 Exoc7 Kcnn2
Ube3b Pdzd7 Atp4a Aqp5 Pola2 Map1a Fgd3 Gle1 Gart Hnrnpf Ldb1 Gadd45g Tnrc6c Defa24 6030452D12Rik Cabcoco1 Pml Galk1 Kdelr2 Rida Lsm6 Sh2d4b Wdhd1 Atrip Edem2
Cd93 Snx32 Lrrc49 Parp4 Zim1 Tmem213 Rnaset2a Ciz1 Stau2 Ubn1 Pld3 Tbc1d23 Fadd Svbp Khdrbs2 Stpg2 Ppargc1a Gmcl1 Zfp784 Kdm1b Wscd2 Hcfc1r1 Fbxw9 Rundc3a Cstf2
Trim12c Ist1 Mipep Dipk1c Zng1 Msgn1 Ddx59 Ptk2b Slain1 Hcn4 Arhgap8 Xpo5 Adrm1 Phf24 Trappc11 Lrp6 Got2 Kat6b Traf3ip3 Proser2 Tet2 Kif16b Svip Fam32a Gria2
Efcc1 Cluh Hexa Bhmt Fcrl1 Barhl1 Mtch2 Plek2 Zfp90 Ankrd40 Zfpl1 Slc35a1 Fgl2 Dact3 Iqcb1 Clec1b St18 Sstr3 Ttll12 Pacsin2 Ago3 Xpo4 Hal Bcl2l1 Heatr5b
Trmo Map7 Lrpap1 Pak4 Hoxa3 Glt8d1 Lce6a Pcnx4 Flvcr1 Tuba1a Adam8 Cdk7 Zfyve28 Slc12a9 Clptm1 Sergef Mtus2 Rps11 Stag2 Fgf20 Ddi2 9430069I07Rik Chst13 Zfp663 Nagpa
Hdhd2 Zfp764 Pla2g5 Cplane1 Zfp386 Gm9958 Tbx15 Ano2 Vrk3 Satb1 Rnase4 Lta4h Use1 Marcks Ier5 Lasp1 Mt1 Scaf1 Gna11 Mpp7 Eif6 Rpap1 Cacna1g Casp2 Apex2
Mzt1 B4gat1 Zfp976 Six4 Lmf1 Mapda Draxin Aqp8 Ric8b Ccdc63 Asph Rab2b Add3 Crk Ankrd1 Nap1l3 Nfic Blmh Chaf1a Lrrc56 Arhgap25 Bmpr1a Hmg20a Ppp1r1b Fbxo16
Tmem94 Nup50 Tacc2 Sec11a Hectd3 Sipa1 Slc9a6 Btnl10 Cstdc4 Zfp697 Galnt6 Ube2a Zfp759 Tcf24 Nebl Gnb3 Chmp2b Rer1 Chd1 Xrn2 Arcn1 Yme1l1 Lars2 Cul4a Rgp1
Suclg1 Cdk6 Slc25a19 Atg3 Aldh16a1 Herc6 Hectd2 Cdc42 Rbfox2 Eftud2 Mbd4 Fam161a Atp6v1h Acp5 Tm4sf19 Frrs1 Mdfic Ptpn12 Commd8 Podxl Myo5b Kctd7 Taf8 Bhlhe40 Gnai2
Olfml2b Arl13b Mepce Xpnpep1 Elac2 Cacna1s Hspa5 Lrrc41 A630076J17Rik Fam229b Sox5 Rngtt Zc3hav1l Ephb4 Acsl3 Poc1b Rcor2 Rrp9 Zbtb6 Dph5 Dhrs13 Rdh13 Inpp5d Eif2ak3 Tspan32
Hspa1b Ppm1a Hc Zfp653 Ivl Tpp1 Sf1 Braf Mcm3 Trnp1 Cks1b Ms4a6b Wee1 Ptbp1 Atp11a Ube2g1 Agbl3 Slc23a4 Elk1 Leng9 Haghl Tspan2 Fam193b Exoc2 Saraf
Fgf3 Mapk1 Pcx Abcg4 Smpd3 Timm10 Tmx2 Zfp526 Hpcal4 Foxn2 Txndc16 Sod2 Gapdh Trav6n-6 Adamts9 Kpna4 Mecom Gm20708 Pals1 Sntg2 Ptges2 Mrps7 Riok2 Rusf1 Nsmce2
Tasp1 Rps28 Ppp1r35 Zbtb8os Pdk2 Defb20 Pak6 Fcrl2 Topors Fanci Hsp90aa1 Vmp1 Prn Tinf2 Mycl Fem1a Gad2 Mga Dhrs3 Paqr3 Mta2 Odad1 Gm20532 Slx4ip AU041133
Zfp493 Cct3 Bmpr1b Chdh Galntl5 Hmg20b Dcaf11 Fsbp Gm11175 Runx2 Fmnl3 Hltf Radil Ppp1r10 Pf4 Cd3g Arhgap10 Rnd2 Bcam Triap1 Mtch1 Morc4 Niban3 Dnajc3 Atp8b3
Ninj2 Hecw2 Tmem63a Smpd4 Sgcz Stt3b Pank2 Lratd2 Actn4 Tcam1 Tmod3 Il12rb2 Rbm39 Pisd Gamt Golga7 Dop1b Stard3nl Timm17b Bscl2 A930002H24Rik Duxf4 Sumf1 Pik3c2a Bfsp2
Zfp541 Prpf39 Fam110a Dusp16 Abhd13 Ube2h Slc30a7 Large2 Clgn Fank1 Spaca3 Foxj2 Rnd3 Bach2 Plxnc1 Imp4 Ank2 Hnrnpdl Il6st Zfp768 Fgfbp1 Thumpd3 Ilf2 Exd1 9130213A22Rik
Iscu Bmp8a Pitx2 Ccdc117 Ifi204 Pfkp Nup107 Pdpk1 Nuf2 Axdnd1 Cybc1 Grm2 Ccnyl1 Mrpl44 B3gnt5 Gkap1 Pxn Fbxo47 Col26a1 Hs3st2 Zfp777 Ankrd46 Fam53b Itgb2l Cwc25
Tmem167b Minar2 Mtrf1 Stam2 Naa12 Col11a1 Rbbp6 Mtg1 Acap1 Prelid1 Isoc2a Angptl8 Tor1aip2 Stn1 Pglyrp1 Blm Nme1 Xkr5 Srebf1 Pcgf1 Gpatch2 Vps13a Cyp2ab1 Sec62 Gm16253
Gramd1a Krt13 Pde3b Polr1a Ubfd1 Ramacl Stap1 Rad18 Rab26 Igsf8 Cep63 Ndufc1 Polr2i Acss2 Bcl7c Nadsyn1 Mylip Tbc1d10c Usp22 Sp140l2 Uhrf1 Mynn Lrig1 Otud5 Ginm1
Dnajc11 Fam240a Slc35d2 1810062G17Rik Chrm3 Mmp7 Gm37240 Ralgps2 Ctnnd1 Kbtbd3 Dcaf17 Eps15 Mtrr Dbi Hdac11 Cstf3 Slc15a5 Cplx1 Plrg1 Bcl6 Chd9 Slc35f2 Recql Abcg2 Pvr
Endov Snapc2 Zfp516 Lrrc71 Mcc Ern1 Ca13 Zmat2 Rab39b Selenoi Rdm1 Spast Tusc1 Cdkn1b Ints4 Pfkm Nbea Tff1 Ptrh1 Cirbp Shroom4 Kcnc4 Hspa8 Rnf181 Bbs7
Oaz1 Macir H3c1 Psme3 Pla2g15 Sfxn2 Gm10720 Sppl2b Isyna1 Naa25 Cdk2 Lrp8 Rabep1 Lrrc27 Smg5 Med17 Surf1 Myzap Mycbp2 Zfp54 Ccdc40 Smim10l1 Wars1 Zpld2 Tigd2
Spa17 Zfp68 Tmem220 Frs2 Trim2 Trim29 Ykt6 Cd274 Rtf2 Slco3a1 Ptgfr Gngt2 Fbxl18 Orai1 Gtf2e1 Irgm1 Tmem33 Commd9 Sec61a1 Utp18 Iah1 Galc Ythdc1 Gcsam Rab5c
Prkar1b Cops7a Noc3l Casc3 Inppl1 Tpsb2 Trim36 St6galnac6 Tmem126b Cenpv Mex3a Tpmt Desi2 Fbxl9 Cdiptos Ipo8 Prpf38a Ciapin1 Tm9sf4 Stk32a Zfp219 F10 Dera Dgke Spryd3
Dixdc1 Dipk1b Cysrt1 Cebpd Banp Mapkbp1 Panx1 Llph Lipt2 Pfdn5 Usp5 Mogs Slc44a5 Nol7 Ogt Spata25 Rps14 Sstr2 Dlgap4 Timm22 Grpel1 Rbm8a Mcts2 Rbbp4 Adgrl1
Rrm2 Tyw5 Zfp119a Lsm10 Map3k4 Pcbd2 Siah2 Adnp Bcl2l14 Zfp91 Rftn1 Vps37d Tmem127 Gpr107 Adgrg3 Pgap3 Tom1 Plekhf2 Rnf24 Stat5b Hspb6 Ambp Ppp5c Epn2 Rtn4
St8sia4 Ppard Snx8 Ttc28 Cldn10 Mib1 Gtpbp6 Dnajc2 Scg3 Spryd4 Slc35b1 Gm11992 Aldh1l2 Orc5 Pax6 Bms1 Sphkap Havcr2 Atg4c Pcdhb17 Lmbrd2 A530064D06Rik Bub3 Gatc Brwd1
Wnt5b Capns1 Tmigd3 Myo1f Ndufa9 B4galt3 Alg6 Cd81 Doc2a Styk1 Aasdhppt 4933430I17Rik Ido2 Rin2 Kctd11 Casp7 Impact Arpc1a Kcna3 Srcap Trip6 Emc10 Ppp2r5a Neurl1b Clk4
Stam Tial1 Srsf10 Prkrip1 Srp68 Ndufaf5 Actn1 Trappc3l Slc7a5 Exog Rnf187 Slc7a8 Nsmaf Hps4 Tada2b Lmtk3 Esyt1 Ikbke Gm28539 Vgll3 Suv39h1 Pierce2 Smc4 Casp8 N4bp2
Gga2 Trpm8 Mon1b Spidr Afg3l1 Zkscan14 Cryz Atp5f1b Eef1akmt2 Etnk1 Slc16a6 Zbtb12 Trappc2 Cdc37l1 Pde9a Mtx2 Trav13-2 Zfp280c Nmnat3 Ndufs2 Edrf1 Sike1 Maml3 Vkorc1 Dck
Nelfa Mrpl23 Gfpt2 Hycc2 Ctxn2 Rnf20 Ddx39a Unc119 Gls2 Ccdc92b Psmd1 Map3k2 Dexi Wnt7b Tmem11 Acsl5 Lrrc8c Pabpc5 Cyp24a1 Toe1 Igsf1 Psme1 Vil1 Mars2 Lysmd4
Srebf2 Zdhhc21 Tmem260 Tapbp Pprc1 Ocel1 Stxbp3 Slc10a5 Ss18 Axin2 Tmem203 Mbd5 Slfn3 Mllt10 Dennd3 Cox7a2l Trim56 Slc6a9 Slmap Paip2 Cyp2c55 Dlx5 Dtx4 Prss50 Rpl22
Slc38a2 Pef1 Sertad1 Csnk1g3 Ttll9 Cdk18 Inpp5a Homer1 Zmynd8 Slfn5 Ifih1 Nrep Scmh1 Asxl1 Map4 Gpr88 9130230L23Rik Polr3gl Incenp Rnpc3 Slco4a1 Dock8 Pou6f1 Ndufs5 Dpep2
Pgp Hes1 Dapk3 Klk1b11 Bdnf Heg1 Spcs2 Ahi1 AU040320 Myo9b Rnf34 Sfxn4 Med13l Polr2e Ccr10 Tas1r1 Pcgf2 Hoxc8 Btg1 Terf1 Ehf Cpsf1 Atf1 Otub1 Ankrd63
Matcap1 Tmbim4 Phf13 Vmn2r11 Mfap4 Ranbp9 Ttll6 Ubl3 Pmp22 Adam22 Sla Chrna4 Taok3 Mrps31 Scn5a Lman2l Fkbpl Aff1 Fus Fndc9 Epha1 Spire2 Nmd3 Cep97 Atp13a2
Boc Eapp Atg4b Txndc5 Hnrnph3 Arg2 Klhdc8a Abca7 Ifi207 Cabp1 Or5v1 Efr3a Rcan1 Pik3ca Chmp2a Erich1 Foxh1 Rexo5 Chsy3 Zfp951 Grk3 Cib3 Ino80d Slc25a31 Alg11
Klra2 Tnfsfm13 Siae Capn7 Nipsnap3a Zfp975 Cth Tuba3a Ccdc12 Cetn3 Pias4 Gtf3c6 Plod3 Asb4 Gmip Reln Rnaseh2a Aim2 Rars1 Kcne3 Timp3 Psen1 Cystm1 Ftsj3 Strn
Stk16 Espn Alkbh4 Fbxo48 Hmgn1 Gnai3 Cdh12 Ppp3ca Spryd7 F2rl1 Serpina1f Fbxo3 Cyp4v3 Bet1l Cpne8 Fcgr4 Derpc Cers3 Raly Rock1 Fhl4 Setd6 Maea Zmynd10 Vax2
Rttn Cox6c Serinc4 Ints3 Arhgap12 Wars2 Irf1 Gm28051 Azi2 Ppp1r2 Ifngr1 Ctdspl2 Rilpl2 Dicer1 Plekho2 Nop53 Smim8 Pih1d1 Zfp40 Myh9 Mat2b Ksr1 Usp39 Stambpl1 Tmem169
Pcmt1 Sec13 Mrpl51 Mfsd8 Tmbim1 Thap2 Zfr Gabarap Ndfip1 Nox4 Rpl10 Bod1l Tex261 Cenatac Ino80b Rnf146 Oscp1 Angpt1 Dbnl Aknad1 Spns1 Ppa1 Dctpp1 Drc10 Aldh4a1
Nlgn1 Robo1 Cln3 Elovl5 Lrrc51 Ncdn Kalrn Mturn Pkn2 Cd47 Atf4 R3hdm1 Ciao2a Pex11b Pepd Fbxl21 Mvk Tube1 Ugcg Scn1a Zfx Rap1gds1 Vangl2 Gnl3 Fam187a
Nxt2 Nwd1 Mt3 Qki Dph7 Lhx6 Gon4l Casd1 Lrp11 Gm10382 Slc7a6 Timm8b Meox1 Edem3 Klf9 Cox14 Arfgef1 Tmem70 Rybp Or11m3 Mmachc Cdk13 Ost4 Arhgap15 Samd10
Timm23 Ak9 Kctd3 Wap Bud31 Pfn2 Sptlc2 Tfip11 Rapgef3 Otop1 Plaa Tmem62 Sugp2 Ca12 Myl4 Cfap97 Prpf6 Ppp1r3d Abcc4 Cped1 Kat7 Fam117b Jcad 4930555F03Rik Lin54
Hoxc5 Nubp1 Arhgef10l Txnl4a Defb1 4930474N05Rik H2az2 Ndufaf8 Dip2b Mef2c Gria1 Rassf2 Rcc1l Pmm1 Npc1 Ppp1r7 Dbf4 St6galnac4 Mical2 Xrcc3 Dyrk3 Acss1 Angptl3 Sde2 Ddx3x
Trafd1 Zcchc17 Cfap410 Rnf145 Fggy Zfp763 Hpcal1 Fut7 Isy1 Hip1r Pramel12 Zfp709 Tbcb Msrb1 Crym Zswim1 Nrf1 Banf1 Adnp2 Slf1 Nkd1 Wasf1 Zfp607b Slc6a1 Mtfmt
Gm7276 Cmklr2 Aplf Zc3h6 Ssr1 Marchf8 Zbtb44 Gtf2a2 Zfp316 Hmbs Mmp16 Mthfs Rbm12b2 Tmem130 Gm28042 Arl2 Podnl1 Il1b Klhl7 Sufu Pam16 Usp46 Map1lc3a Zfp719 Rmi1
Akirin2 Folr1 Ankrd45 Gm10959 Zfp169 Cyb5b Depdc1b Slfn9 Lmntd2 Brcc3 Il10rb Map2k5 Ccnd3 Ralgds Lonp1 Slc8b1 Nt5e Timp4 Vill Srrt Miga2 Fblim1 Efcab8 Pigx Ptprd
Star Rasa4 Lpcat3 Igsf3 Tll2 Gak Tmem132b Tsn Aif1 Usp30 Wdr53 Creb3l3 Cited2 Zfp703 Tmem183a Ndufa7 Stmn1 Slc52a3 Tspyl3 Armh1 Sprtn Nkapd1 Paqr9 Synj1 N4bp2l2
B4galt5
